shikimate kinase activity
Escherichia coli K-12, Gene Ontology annotations

Catalysis of the reaction: ATP + shikimate = 3-phosphoshikimate + ADP + 2 H+.

Identifier: GO:0004765
Parent terms: is a kinase activity; is a phosphotransferase activity, alcohol group as acceptor
Aspect: molecular function
Evidence codes: IBA biological aspect of ancestor; IDA direct assay; IEA electronic annotation; IGI genetic interaction

Genes annotated directly (2):
- aroK (shikimate kinase 1): enables, IGI with aroL PMID:1309529; IDA PMID:23526945; IDA PMID:27558633; IDA PMID:8682786; 2 more
- aroL (shikimate kinase 2): enables, IDA PMID:3001029; IEA; IBA
